Organism: Drosophila melanogaster
Source: Gene Ontology annotations
Aspect: molecular function
Evidence codes: IBA biological aspect of ancestor; ISS sequence or structural similarity

Genes annotated directly (1):
- CG9471 (uncharacterized protein): enables, ISS; IBA

GO term: biliverdin reductase [NAD(P)H] activity
Catalysis of the reaction: bilirubin IXalpha + NAD(P)+ = biliverdin IXalpha + NAD(P)H + H+.
Identifier: GO:0004074
Synonyms: biliverdin reductase [NAD(P)+] activity
Parent terms: is a oxidoreductase activity, acting on the CH-CH group of donors, NAD or NADP as acceptor
